# mmu-miR-1951

Organism: Mus musculus
Source: DIANA-TarBase v9

Targets supported by HITS-CLIP (3):
- Bcl11b (B cell leukemia/lymphoma 11B)
- Serinc1 (serine incorporator 1)
- Arih1 (ariadne RBR E3 ubiquitin protein ligase 1)
